Organism: Drosophila melanogaster
Source: Alliance of Genome Resources disease annotations
Evidence codes: IEA electronic annotation

Associated genes (10):
- CG7573 (uncharacterized protein): implicated via orthology, IEA based on Zmpste24 (Mmu)
- hook (hook): implicated via orthology, IEA based on zyg-12 (Cel)
- klar (klarsicht): implicated, CEA (klar<Δ1-18>) PMID:26008743
- Lam (Lamin): implicated via orthology, IEA based on LMNA (Hsa), Lmna (Mmu), lmn-1 (Cel)
- LamC (Lamin C): implicated via orthology, IEA based on LMNA (Hsa), Lmna (Mmu), lmn-1 (Cel)
- MAN1 (MAN1): implicated via orthology, IEA based on lem-2 (Cel)
- Msp300 (Muscle-specific protein 300 kDa): implicated, CEA (P{TRiP.HMS00368}unspecified) PMID:38757366; CEA (Msp300<ΔKASH>) PMID:38757366; CEA (Msp300<3prime>) PMID:26008743; 1 more | implicated via orthology, IEA based on anc-1 (Cel)
- ste24a (prenyl protease type I): implicated via orthology, IEA based on Zmpste24 (Mmu)
- ste24b (ste24b prenyl protease type I): implicated via orthology, IEA based on Zmpste24 (Mmu)
- ste24c (ste24c prenyl protease type I): implicated via orthology, IEA based on Zmpste24 (Mmu)

Further genes annotated to more specific terms (2):
Mhc, Tmem43

Disease: Emery-Dreifuss muscular dystrophy
A muscular dystrophy that chiefly affects muscles used for movement (skeletal) and heart (cardiac) muscle.
Identifier: DOID:11726
Synonyms: benign scapuloperoneal muscular dystrophy with cardiomyopathy; benign scapuloperoneal muscular dystrophy with early contractures; EDMD; Emery Dreifuss syndrome; Emery-Dreifuss type muscular dystrophy; humeroperoneal neuromuscular disease
Parent terms: is a muscular dystrophy
Child terms with annotated genes: scapuloperoneal myopathy (1); autosomal dominant Emery-Dreifuss muscular dystrophy 4 (1); autosomal dominant Emery-Dreifuss muscular dystrophy 7 (1); Autosomal Emery-Dreifuss Muscular Dystrophy (2)
